# FAM110B

Organism: Homo sapiens
Source: miEAA, miRTarBase mature

microRNAs (3):
hsa-miR-183-5p, hsa-miR-423-5p, hsa-miR-7109-3p
